# NCI-H358

Organism: Homo sapiens
Source: Harmonizome dataset Klijn et al., Nat. Biotechnol., 2015 Cell Line Gene Mutation Profiles
Set type: cell line
Association: gene-cell line associations by mutation of gene in cell line
Measurement: single nucleotide polymorphism by microarray

Genes (337):
ALCAM, BTD, MSH3, KRAS, DELE1, TSLIG3C, CKAP2, SACS, JARID2, CHD3, SLC4A7, USP54, TSC22D1, ASCC3, KDM5A, LTBP1, AIP, DTNB, SLC44A3, GRIN2D, YJU2, CC2D1B, CSTF1, SLC12A9, TACC2,
SUPT5H, RBBP8, OLFML2B, SELPLG, RNF17, EEF1A2, ATAD2, SLAMF7, TAF3, NCOR2, TMC8, TCF3, ANKRD33B, ADAM19, TPST2, HDHD5, TMTC2, PRPF31, ELFN2, ZNF608, DROSHA, COL7A1, SEMA3C, FJX1, DDI2,
SCIN, CEP85, SELENOO, CTSF, TTLL4, CCN3, SLX4, DOCK4, TGFBRAP1, PCDHB13, COPG1, FBRSL1, PRKDC, ZSCAN5B, RRP8, SLC7A11, VIRMA, PEX6, CACNA1H, PRKD1, CEP250, SGSM3, SLC27A4, STK36, SPICE1,
MEF2B, DKK1, DCP1A, MAPK15, PYGL, EXPH5, POLR1B, NELL2, LRP12, MRPL32, FOXA1, PCDH1, KIFAP3, TIMM50, LRRC8E, TRIM38, PHLPP2, ZNF717, FAT4, LYSMD3, CNNM3, PHF20, ZFP91, FZD4, STK11IP,
GLS, NFU1, CARD11, CENPC, MAX, MYO1B, TP63, MYO18B, SACK1H, UBR5, AARS2, STXBP4, SAE1, PLEC, AGPAT3, PLXNA3, NFIL3, FGFR1, PHOSPHO2-KLHL23, FANCC, OCLN, GTPBP3, PXMP2, QSOX2, PTPN12,
PPP3CB, CELSR2, VPS4B, CPSF6, SH2B2, RARA, AIF1L, POLQ, COL5A1, AFF1, TNC, MBOAT7, TMEM245, MUC16, ADCY1, DYNC1H1, IBTK, SPATS2, VCAN, DCAF15, TRIM65, MFHAS1, DOHH, ATP8B3, CLSPN,
ZBTB49, SLC2A11, PNKP, FLII, SLC25A44, TLR6, EEF1AKMT1, KLHL23, ANO1, SCRN3, ATXN7L3, SLMAP, H6PD, COL18A1, CEP350, NOL12, TIAM1, AQR, CCDC91, FBLN2, TBC1D31, BCL6, MTMR11, LIG1, ETS1,
SLC35E1, NRDC, CENPB, PITX1, ZSCAN5A, KRT75, HEG1, TJAP1, SPOCK3, NCOA3, REXO1, GALNT2, EIPR1, AP2A1, MOV10, PITPNC1, PTDSS1, ADAT3, TNIK, CEP126, FLJ22184, MYO5C, AFG2A, GPATCH8, NBAS,
SYMPK, ESCO2, WDR33, CYP24A1, SP2, CHD8, MIDN, TPP2, GAK, FAT2, SPSB3, OR4C6, NEBL, TMEM121, MAP3K5, KIF4B, BORCS8-MEF2B, NRK, CNPY2, ZBED4, VAV3, DCAF10, SLC16A14, TROAP, POT1,
USP19, LIMK1, PROS1, SORL1, RNF212, KATNB1, TRANK1, STYK1, PHLDB3, MAP3K11, RCCD1, DICER1, EDEM2, SF3B1, USP32, TBL3, MPLKIP, SGK3, DGKQ, ABHD5, CGRRF1, MED12, GSPT1, KIF21A, USP28,
SLC19A1, SLFN5, CTH, ACAD9, MTHFD1L, COP1, ALG8, SRRD, MED7, MACROD1, SATB2, SETD1A, TRIM13, VSNL1, MUTYH, NES, HACE1, NRCAM, DUSP2, PML, DST, MRE11, PFDN4, NDUFA2, OSBPL10,
ZNF691, PGPEP1, USB1, PKP2, NR2F1, FBLN1, HDLBP, STIL, CHFR, SYNE2, SCD5, HBP1, CENPI, BCAN, ZSCAN25, TRIM39, RAMP1, CTNNB1, MALSU1, CIRSR, EPRS1, JMJD4, CHIC2, ALDH16A1, XPO6,
ZNF518A, HELB, CORO7-PAM16, TICAM1, RASGEF1C, CYTH1, FTCD, SAMD9, USP24, SHMT2, KLF11, RAD51D, C8orf44-SGK3, CELSR1, TLN1, GTF2A1, ZFHX3, CORO7, ADGRB1, ATP2A1, CCS, TXNDC11, SEMA3B, TRIM39-RPP21, WNK1,
POMT2, ZNF268, ZDHHC24, MEGF6, NEDD9, NFKBIZ, NSMAF, DHTKD1, INTS2, TENT5A, CDCA2, ZNF770
